Gene set: peroxisomes
Species: Homo sapiens
Database: Harmonizome dataset GeneRIF Biological Term Annotations
Set type: biological term
Association: gene-biological term associations from literature-supported statements describing functions of genes
Measurement: association by literature curation

Genes (27):
ABCD1, ACBD5, AGXT, CROT, FIS1, GET3, GSTK1, HACL1, KIFC3, MFF, MUL1, PDPK1, PECR, PEX13, PEX16, PEX19, PEX26, PEX3, PEX5, RHOA, SEC16A, SEC16B, SGK3, SLC25A24, SOD2,
SPAST, VPS35
